Organism: Homo sapiens
Source: Enrichr library GO Biological Process 2026
Set type: genes annotated to a Gene Ontology biological process
Resource: http://www.geneontology.org/

Genes (20):
- BCL10 (BCL10 immune signaling adaptor)
- CARD11 (caspase recruitment domain family member 11)
- CD226 (CD226 molecule)
- CD28 (CD28 molecule)
- CD80 (CD80 molecule)
- CD81 (CD81 molecule)
- CD86 (CD86 molecule)
- FOXP1 (forkhead box P1)
- IKBKG (inhibitor of nuclear factor kappa B kinase regulatory subunit gamma)
- KCNN4 (potassium calcium-activated channel subfamily N member 4)
- LCK (LCK proto-oncogene, Src family tyrosine kinase)
- NECTIN2 (nectin cell adhesion molecule 2)
- PRKCH (protein kinase C eta)
- PRKD2 (protein kinase D2)
- PTPRC (protein tyrosine phosphatase receptor type C)
- RAB29 (RAB29, member RAS oncogene family)
- STAP1 (signal transducing adaptor family member 1)
- TESPA1 (thymocyte expressed, positive selection associated 1)
- TRAT1 (T cell receptor associated transmembrane adaptor 1)
- UBR2 (ubiquitin protein ligase E3 component n-recognin 2)

Set: Positive Regulation of Antigen Receptor-Mediated Signaling Pathway (GO:0050857)
